# nurse cell ring canal

Organism: Drosophila melanogaster
Source: FlyBase phenotype annotations (phenotypic class, or the anatomical structure affected)

Cytoplasmic bridge that connects a nurse cell to other nurse cells or oocyte.

Genes whose perturbation gives this phenotype (50):
- kel (kelch): kel<DE1> (oogenesis stage S7) PMID:20065088; kel<Y627A.otu> PMID:11854310; kel<DE1> (oogenesis stage S6) PMID:20065088; 14 more
- EcR (Ecdysone receptor): EcR<V559fs> (heat sensitive) PMID:10757764; EcR<A483T> (heat sensitive) PMID:10757764
- cta (concertina): cta<5> PMID:10556060
- pum (pumilio): pum<04277> PMID:10471709
- mr (morula): mr<2> PMID:9342047
- l(3)68.43: l(3)68.43<68.43> (germline clone)
- Mrtf (Myocardin-related transcription factor): Mrtf<Δ7> PMID:15239956
- Cul3 (Cullin 3): Cul3<gft2> PMID:20065088; Cul3<gft2> (germline clone) PMID:26384358
- Cortactin (cortactin): Cortactin<M7> PMID:14706700; Cortactin<D4> PMID:14706700
- rin (rasputin): rin<3> PMID:24069162
- sn (singed): sn<X2> PMID:9265646
- par-1 (par-1): par-1<Δ-16> (germline clone) PMID:11231123
- SCAR (SCAR): SCAR<Δ37> (germline clone) PMID:11854309
- Pen (Pendulin): Pen<D14> PMID:12435357; Pen<D14> PMID:14704178
- Rho1 (Rho1): Rho1<rev220> (maternal effect) PMID:10556060
- chic (chickadee): chic<07886> PMID:10471713; chic<01320> PMID:10471713
- BicD (Bicaudal D): BicD<r6> PMID:8026332; BicD<r8> PMID:8026332; BicD<r9> PMID:8026332; 4 more
- qua (quail): qua<1> PMID:15454267
- pigs (pickled eggs): pigs<1> PMID:20150280
- capu (cappuccino): capu<1> PMID:10471713; capu<2> PMID:10471713
- chb (chromosome bows): chb<6> PMID:12538517
- Sec5 (Secretory 5): Sec5<E10> (germline clone) PMID:15728258; Sec5<E10> (germline clone) PMID:14681190
- nesd (nessun dorma): nesd<EY08338> PMID:21187330
- WASp (WASp): WASp<1> PMID:33912915
- Arp3 (Actin-related protein 3): Arp3<EP3640> (germline clone) PMID:11854308
- Hecw (Hecw ubiquitin protein ligase): Hecw<CI> PMID:34531401; Hecw<KO> PMID:34531401
- Dlic (Dynein light intermediate chain): Dlic<unspecified> (germline clone) PMID:18799620
- bru1 (bruno 1): bru1<WH> PMID:11309853; bru1<QB> PMID:11309853
- dock (dreadlocks): dock<k13421> (germline clone) PMID:33912915; dock<04723> (germline clone) PMID:33912915
- cher (cheerio): cher<Q1042X> PMID:12885568; cher<EPSΔ12.1> PMID:10477759; cher<1> PMID:30559276; 6 more
- Sec6 (Secretory 6): Sec6<175> (germline clone, oogenesis stage S6) PMID:15897260; Sec6<20> (germline clone, oogenesis stage S6) PMID:15897260; Sec6<125> (germline clone, oogenesis stage S6) PMID:15897260; 4 more
- Rok (Rho kinase): Rok<2> (germline clone) PMID:16887114
- flw (flapwing): flw<XE55B> (germline clone) PMID:23936219; flw<FP41> (germline clone) PMID:23936219; flw<XE55C> (germline clone) PMID:23936219; 4 more
- tra (transformer): tra<4> PMID:9927588; tra<1> PMID:9927588
- Rab11 (Rab11): Rab11<ΔFRT> (somatic clone) PMID:17715175
- asp (abnormal spindle): asp<unspecified> PMID:15242765
- arm (armadillo): arm<1> (germline clone) PMID:9425166; arm<4> PMID:8269848
- sqh (spaghetti squash): sqh<AX3> (germline clone) PMID:9412474
- Arpc1 (Actin-related protein 2/3 complex, subunit 1): Arpc1<Q25sd> (germline clone) PMID:11854308; Arpc1<Q25st> (germline clone) PMID:11854308; Arpc1<R337st> (germline clone) PMID:11854308
- qm (quemao): qm<5R4> (germline clone) PMID:24531791
- pcs (parcas): pcs<gs> PMID:25803041
- fs(1)100 (female sterile (1) 100): fs(1)100<100> (increased number) PMID:11156616
- Mbs (Myosin binding subunit): Mbs<03802> (germline clone) PMID:12505998
- Btk (Bruton tyrosine kinase): Btk<k00206> (germline clone) PMID:9660965; Btk<k05610> PMID:9660966; Btk<e482> PMID:9660966; 1 more
- egl (egalitarian): egl<4> PMID:7835153; egl<5> PMID:7835153; egl<2> PMID:7835153; 1 more
- otu (ovarian tumor): otu<13> PMID:9344535; otu<PΔ3> PMID:9344535
- Src64B (Src oncogene at 64B): Src64B<ko> PMID:16775001; Src64B<ko> PMID:22132220; Src64B<Δ17> (maternal effect) PMID:9660965; 12 more
- shg (shotgun): shg<1> (germline clone) PMID:9425166
- ct (cut): ct<C145> PMID:10471713
- hts (hu li tai shao): hts<ΔG> PMID:17215303; hts<ΔE922> PMID:30559276; hts<I775fs> PMID:32883702; 6 more

Identifier: FBbt:00004879
Parent terms: is a ring canal; is a female-specific anatomical entity; part of female germline cyst
Child terms with annotated genes: nurse cell ring canal rim (4)
